CLVS2 (Homo sapiens): relations recorded in curated interaction databases

CLVS2 interacts with APEX1 (BioGRID) [PMID 26344197]; DDX41 (BioGRID) [PMID 26344197]; EMSY (IntAct/BioGRID) [PMID 32296183]; FBXW2 (IntAct/BioGRID) [PMID 32296183]; FLAD1 (IntAct/BioGRID) [PMID 32296183]; GFUS (IntAct) [PMID 32296183]; GSTM3 (IntAct/BioGRID) [PMID 32296183]; GSTZ1 (IntAct/BioGRID) [PMID 32296183]; GYS1 (IntAct/BioGRID) [PMID 32296183]; KAZN (IntAct/BioGRID) [PMID 32296183]; MEOX2 (BioGRID) [PMID 32296183]; MYH7 (IntAct/BioGRID) [PMID 32296183]; NDEL1 (IntAct) [PMID 32296183]; PAFAH1B2 (IntAct/BioGRID) [PMID 32296183]; PCYT2 (IntAct/BioGRID) [PMID 32296183]; PGAM2 (IntAct/BioGRID) [PMID 32296183]; PHETA2 (IntAct/BioGRID) [PMID 32296183]; S100A7 (IntAct/BioGRID) [PMID 32296183]; S100A7A (IntAct/BioGRID) [PMID 32296183]; SNU13 (BioGRID) [PMID 26344197]; TACC2 (BioGRID) [PMID 32296183].